Disease: Al Kaissi syndrome
Species: Homo sapiens
Database: Alliance of Genome Resources disease annotations
Description: An autosomal recessive intellectual developmental disorder characterized by growth retardation, spine malformation, particularly of the cervical spine, dysmorphic facial features, and delayed psychomotor development with moderate to severe intellectual disability that has material basis in homozygous mutation in the CDK10 gene on chromosome 16q24.
Identifier: DOID:0070738
Synonyms: ALKAS; CDK10-related condition; growth retardation, spine malformation, dysmorphic facies, and developmental delay
Parent terms: is a autosomal recessive intellectual developmental disorder; is a syndrome; is a Growth Disorders; is a Multiple Abnormalities
Evidence codes: IAGP association of genotype and phenotype

Associated genes (1):
- CDK10 (cyclin dependent kinase 10): implicated, IAGP
